# clindamycin

Organism: Homo sapiens
Source: DSigDB
Evidence: text mining of abstracts

Genes named with it (15):
- SLC7A1 (solute carrier family 7 member 1): PMID 20739762, 20622310, 23242962, 20873487, 22282027, 22594449
- EMP1 (epithelial membrane protein 1): PMID 21328227, 21817882, 21497634, 22830169, 24657899, 24459903
- KSR1 (kinase suppressor of ras 1): PMID 24524301, 21811379, 23635620, 24382842, 20015730, 20385650
- PAGR1 (PAXIP1 associated glutamate rich protein 1): PMID 24331532, 24785239, 22531238, 25008823, 24507235
- IL6 (interleukin 6): PMID 22149928, 21668769, 21980070, 23478252, 23865596
- CD4 (CD4 molecule): PMID 21671824, 23008761, 23842125, 20806515, 23074553
- AZI2 (5-azacytidine induced 2): PMID 21330415, 24287669, 22921930, 22301615, 24114414
- CYREN (cell cycle regulator of NHEJ): PMID 24043368, 20849662, 23141132, 20806515, 24336580, 24119927
- PLXNA3 (plexin A3): PMID 20711576, 24294274, 23842125, 24476018, 23621723, 22609990
- SDCBP (syndecan binding protein): PMID 23261682, 23806146, 23292102, 20849461, 21050425
- SLC9A6 (solute carrier family 9 member A6): PMID 20481235, 22032513, 21701659, 22814463, 23774974, 20096150
- CSH1 (chorionic somatomammotropin hormone 1): PMID 21873379, 24710108, 21393143, 23657529, 21497634, 24313450
- SUMF2 (sulfatase modifying factor 2): PMID 20339021, 22452857, 21921111, 20864546, 24516454, 22301615
- DENND2B (DENN domain containing 2B): PMID 22532090, 23261682, 19940054, 21398072, 23653046, 24479575
- SERPINF2 (serpin family F member 2): PMID 22573590, 22808727, 20873486, 20873487, 20549955, 23558191
